Organism: Homo sapiens
Source: Enrichr library Rummagene signatures
Set type: gene sets mined from supplementary tables of open-access papers
Resource: https://rummagene.com/

Labelled up (135):
- MARVELD2 (MARVEL domain containing 2)
- TEX264 (testis expressed 264, ER-phagy receptor)
- SLC39A12 (solute carrier family 39 member 12)
- ZNF688 (zinc finger protein 688)
- PASK (PAS domain containing serine/threonine kinase)
- HNRNPA1L2 (heterogeneous nuclear ribonucleoprotein A1 like 2)
- MARK1 (microtubule affinity regulating kinase 1)
- CHMP7 (charged multivesicular body protein 7)
- NUDC (nuclear distribution C, dynein complex regulator)
- PSMA5 (proteasome 20S subunit alpha 5)
- KIAA0319 (KIAA0319)
- RNF121 (ring finger protein 121)
- DCBLD2 (discoidin, CUB and LCCL domain containing 2)
- HAL (histidine ammonia-lyase)
- CCDC61 (coiled-coil domain containing 61)
- RARRES1 (retinoic acid receptor responder 1)
- FRA10AC1 (FRA10A associated CGG repeat 1)
- CBL (Cbl proto-oncogene)
- FXR1 (FMR1 autosomal homolog 1)
- ATP6AP2 (ATPase H+ transporting accessory protein 2)
- TEC (tec protein tyrosine kinase)
- RBM46 (RNA binding motif protein 46)
- FAM13A (family with sequence similarity 13 member A)
- PIGF (phosphatidylinositol glycan anchor biosynthesis class F)
- SGCE (sarcoglycan epsilon)
- FHDC1 (FH2 domain containing 1)
- TTK (TTK protein kinase)
- FMO2 (flavin containing dimethylaniline monoxygenase 2)
- SZT2 (SZT2 subunit of KICSTOR complex)
- SEMA6C (semaphorin 6C)
- LDHA (lactate dehydrogenase A)
- P4HA2 (prolyl 4-hydroxylase subunit alpha 2)
- TTL (tubulin tyrosine ligase)
- PLSCR4 (phospholipid scramblase 4)
- FGD4 (FYVE, RhoGEF and PH domain containing 4)
- CHRNA5 (cholinergic receptor nicotinic alpha 5 subunit)
- ANAPC4 (anaphase promoting complex subunit 4)
- RALGAPA1 (Ral GTPase activating protein catalytic subunit alpha 1)
- BBS2 (Bardet-Biedl syndrome 2)
- MCM3AP (minichromosome maintenance complex component 3 associated protein)
- MCM9 (minichromosome maintenance 9 homologous recombination repair factor)
- CCDC40 (coiled-coil domain 40 molecular ruler complex subunit)
- TSTD2 (thiosulfate sulfurtransferase like domain containing 2)
- EIF4E (eukaryotic translation initiation factor 4E)
- MRO (maestro)
- STX19 (syntaxin 19)
- LIMS1 (LIM zinc finger domain containing 1)
- PGGT1B (protein geranylgeranyltransferase type I subunit beta)
- PRICKLE1 (prickle planar cell polarity protein 1)
- LRRC8A (leucine rich repeat containing 8 VRAC subunit A)
- MDFIC (MyoD family inhibitor domain containing)
- PKD1L3 (polycystin 1 like 3, transient receptor potential channel interacting)
- TIMP2 (TIMP metallopeptidase inhibitor 2)
- WDR43 (WD repeat domain 43)
- GMEB1 (glucocorticoid modulatory element binding protein 1)
- SNX18 (sorting nexin 18)
- ARIH2 (ariadne RBR E3 ubiquitin protein ligase 2)
- PRLR (prolactin receptor)
- HMG20A (high mobility group 20A)
- SLC25A40 (solute carrier family 25 member 40)
- CREB1 (cAMP responsive element binding protein 1)
- SYNC (syncoilin, intermediate filament protein)
- TBKBP1 (TBK1 binding protein 1)
- DMTF1 (cyclin D binding myb like transcription factor 1)
- FRZB (frizzled related protein)
- TC2N (tandem C2 domains, nuclear)
- TARS3 (threonyl-tRNA synthetase 3)
- OLFML2B (olfactomedin like 2B)
- ENPP5 (ectonucleotide pyrophosphatase/phosphodiesterase family member 5)
- KLHL32 (kelch like family member 32)
- SUCLA2 (succinate-CoA ligase ADP-forming subunit beta)
- R3HCC1L (R3H domain and coiled-coil containing 1 like)
- ARL14EP (ARF like GTPase 14 effector protein)
- MRPS18A (mitochondrial ribosomal protein S18A)
- OLR1 (oxidized low density lipoprotein receptor 1)
- RPSA (ribosomal protein SA)
- NSL1 (NSL1 component of MIS12 kinetochore complex)
- CTTNBP2 (cortactin binding protein 2)
- PDE6C (phosphodiesterase 6C)
- TEP1 (telomerase associated protein 1)
- GRAMD1C (GRAM domain containing 1C)
- PDGFRA (platelet derived growth factor receptor alpha)
- HNRNPA1 (heterogeneous nuclear ribonucleoprotein A1)
- EP400 (E1A binding protein p400)
- SLC6A20 (solute carrier family 6 member 20)
- USP47 (ubiquitin specific peptidase 47)
- IFT52 (intraflagellar transport 52)
- DDX39B (DExD-box helicase 39B)
- THEM4 (thioesterase superfamily member 4)
- GTF3C5 (general transcription factor IIIC subunit 5)
- ABHD5 (abhydrolase domain containing 5, lysophosphatidic acid acyltransferase)
- RIOK2 (RIO kinase 2)
- SLC38A11 (solute carrier family 38 member 11)
- SSRP1 (structure specific recognition protein 1)
- RECK (reversion inducing cysteine rich protein with kazal motifs)
- ITGB8 (integrin subunit beta 8)
- CDC5L (cell division cycle 5 like)
- FEZ2 (fasciculation and elongation protein zeta 2)
- RBFA (ribosome binding factor A)
- SNW1 (SNW domain containing 1)
- SPEN (spen family transcriptional repressor)
- WDR75 (WD repeat domain 75)
- TMOD1 (tropomodulin 1)
- RBM45 (RNA binding motif protein 45)
- PAN3 (poly(A) specific ribonuclease subunit PAN3)
- FLOT1 (flotillin 1)
- SF3A3 (splicing factor 3a subunit 3)
- PDE6A (phosphodiesterase 6A)
- PIGU (phosphatidylinositol glycan anchor biosynthesis class U)
- MYPN (myopalladin)
- MCEE (methylmalonyl-CoA epimerase)
- TIMD4 (T cell immunoglobulin and mucin domain containing 4)
- TBL2 (transducin beta like 2)
- SMOX (spermine oxidase)
- PXN (paxillin)
- KIDINS220 (kinase D interacting substrate 220)
- TGFA (transforming growth factor alpha)
- ADCYAP1R1 (ADCYAP receptor type I)
- SPEF2 (sperm flagellar and cilia associated 2)
- DZIP1 (DAZ interacting zinc finger protein 1)
- CDK5RAP1 (CDK5RAP1 mitochondrial tRNA methylthiotransferase)
- CAPRIN1 (cell cycle associated protein 1)
- NOVA1 (NOVA alternative splicing regulator 1)
- ZBTB24 (zinc finger and BTB domain containing 24)
- RPSA2 (ribosomal protein SA 2)
- NEXN (nexilin F-actin binding protein)
- TGFB3 (transforming growth factor beta 3)
- GP5 (glycoprotein V platelet)
- PPID (peptidylprolyl isomerase D)
- MYOZ2 (myozenin 2)
- CLGN (calmegin)
- HNRNPA1L3 (heterogeneous nuclear ribonucleoprotein A1 like 3)
- EWSR1 (EWS RNA binding protein 1)
- RABL3 (RAB, member of RAS oncogene family like 3)
- JUP (junction plakoglobin)

Gene set: PMC5993156-mmc5.xlsx-Supp Table4 Buffalo Up Liver AN-Supplemental Table 4 Read Counts And Q-Values Of MEI Impacted Genes With Increased Expression In Liver In River Buffalo
Study: PMC5993156
